organelle fission (GO:0048285)
Caenorhabditis elegans, WormEnrichr library GO Biological Process AutoRIF

Set type: genes linked to the term through PubMed papers that mention both

Genes (42):
- agef-1 (SEC7 domain-containing protein)
- atfs-1 (Stress activated transcription factor atfs-1)
- cav-1 (Caveolin;Caveolin-1)
- ced-3 (Cell death protein 3 subunit p17)
- ced-4 (Cell death protein 4)
- ced-9 (Apoptosis regulator ced-9)
- cyc-1 (Cytochrome c domain-containing protein)
- daf-16 (Forkhead box protein O)
- ddp-1 (Mitochondrial import inner membrane translocase subunit Tim8)
- dlk-1 (Mitogen-activated protein kinase kinase kinase dlk-1)
- drp-1 (Dynamin-1-like protein drp-1)
- dyn-1 (Dynamin)
- eat-3 (Dynamin-like GTPase OPA1, mitochondrial)
- egl-1 (Programmed cell death activator egl-1)
- egl-19 (Voltage-dependent L-type calcium channel subunit alpha)
- egl-9 (Hypoxia-inducible factor prolyl hydroxylase)
- exos-4.1 (Putative exosome complex component RRP41)
- fis-2 (FIS1-related protein fis-2)
- fzo-1 (Transmembrane GTPase fzo-1)
- igdb-2 (Ig-like and fibronectin type-III domain-containing protein 2)
- isp-1 (Cytochrome b-c1 complex subunit Rieske, mitochondrial)
- kgb-1 (GLH-binding kinase 1)
- lig-4 (DNA ligase IV)
- lin-35 (Retinoblastoma-like protein homolog lin-35)
- maa-1 (ACB domain-containing protein)
- mev-1 (Succinate dehydrogenase cytochrome b560 subunit, mitochondrial)
- misc-1 (Mitochondrial 2-oxoglutarate/malate carrier protein)
- nduf-2.2 (Complex I-49kD)
- oxi-1 (Ubiquitin-protein ligase E3B)
- pdr-1 (E3 ubiquitin-protein ligase parkin;RBR-type E3 ubiquitin transferase;Ubiquitin-like domain-containing protein)
- ppgn-1 (AAA+ ATPase domain-containing protein)
- rab-5 (small monomeric GTPase)
- rab-7 (Ras-related protein Rab-7a)
- rad-8 (Reticulon-4-interacting protein 1, mitochondrial)
- skn-1 (BZIP domain-containing protein;Protein skinhead-1)
- spg-7 (AFG3-like protein spg-7)
- stl-1 (Stomatin-like protein stl-1)
- tin-10 (Mitochondrial import inner membrane translocase subunit Tim10)
- tin-9.1 (Mitochondrial import inner membrane translocase subunit Tim9)
- tomm-7 (Mitochondrial import receptor subunit TOM7 homolog)
- unc-26 (Synaptojanin)
- xbp-1 (X-box-binding protein 1)
